Disease: low tension glaucoma
Species: Caenorhabditis elegans
Database: Alliance of Genome Resources disease annotations
Description: An open-angle glaucoma characterized by increased intrinsic resistance to aqueous outflow without known secondary causes, an anatomically narrow anterior chamber angle, or elevated intraocular pressure compared to the average population. Normal tension glaucoma has symptom progressive decreased vision and progressive loss of peripheral vision.
Identifier: DOID:13544
Synonyms: low tension glaucomas
Parent terms: is a open-angle glaucoma; is a optic nerve disease
Evidence codes: IEA electronic annotation

Associated genes (7):
- cav-1 (Caveolin;Caveolin-1): implicated via orthology, IEA based on CAV1 (Hsa); IEA based on CAV2 (Hsa)
- cav-2 (Caveolin-2): implicated via orthology, IEA based on CAV1 (Hsa)
- cof-2 (Olfactomedin-like domain-containing protein): implicated via orthology, IEA based on MYOC (Hsa)
- glt-4 (Amino acid transporter;Putative sodium-dependent excitatory amino acid transporter glt-4): implicated via orthology, IEA based on Slc1a1 (Mmu), Slc1a3 (Mmu)
- hsp-60 (Chaperonin homolog Hsp-60, mitochondrial;Heat shock protein 60): implicated via orthology, IEA based on Hspd1 (Rno)
- sod-1 (Superoxide dismutase): marker via orthology, IEA based on SOD1 (Hsa) | implicated via orthology, IEA based on Sod1 (Mmu)
- sod-5 (Superoxide dismutase): marker via orthology, IEA based on SOD1 (Hsa) | implicated via orthology, IEA based on Sod1 (Mmu)
